# sarcoma

Organism: Xenopus tropicalis
Source: Alliance of Genome Resources disease annotations
Evidence codes: IEA electronic annotation

A cell type cancer that has material basis in abnormally proliferating cells derives from embryonic mesoderm.

Associated genes (31):
- adss1 (adenylosuccinate synthase 1): marker via orthology, IEA based on Adss1 (Rno)
- adss2 (adenylosuccinate synthase 2): marker via orthology, IEA based on Adss2 (Rno)
- agps (alkylglycerone phosphate synthase): implicated via orthology, IEA based on Agps (Rno)
- atrx (ATRX chromatin remodeler): marker via orthology, IEA based on ATRX (Hsa)
- ccng1 (cyclin G1): implicated via orthology, IEA based on CCNG1 (Hsa)
- cdkn1a (cyclin-dependent kinase inhibitor 1A): marker via orthology, IEA based on CDKN1A (Hsa)
- ctnnb1 (catenin beta 1): marker via orthology, IEA based on CTNNB1 (Hsa)
- dpyd (dihydropyrimidine dehydrogenase): implicated via orthology, IEA based on Dpyd (Rno)
- egfr (epidermal growth factor receptor): marker via orthology, IEA based on EGFR (Hsa)
- erbb3 (erb-b2 receptor tyrosine kinase 3): marker via orthology, IEA based on ERBB3 (Hsa)
- erbb4 (erb-b2 receptor tyrosine kinase 4): marker via orthology, IEA based on ERBB4 (Hsa)
- fus (FUS RNA binding protein): marker via orthology, IEA based on FUS (Hsa)
- hif1a (hypoxia inducible factor 1 subunit alpha): marker via orthology, IEA based on HIF1A (Hsa)
- hspb1 (heat shock protein family B (small) member 1): implicated via orthology, IEA based on HSPB1 (Hsa)
- kdr (kinase insert domain receptor): marker via orthology, IEA based on KDR (Hsa)
- kit (KIT proto-oncogene receptor tyrosine kinase): marker via orthology, IEA based on KIT (Hsa)
- knl1 (kinetochore scaffold 1): implicated via orthology, IEA based on KNL1 (Hsa)
- kras (KRAS proto-oncogene, GTPase): implicated via orthology, IEA based on Kras (Rno)
- mdm2 (MDM2 proto-oncogene): implicated via orthology, IEA based on MDM2 (Hsa)
- met (MET proto-oncogene, receptor tyrosine kinase): marker via orthology, IEA based on MET (Hsa)
- nos3 (nitric oxide synthase 3): marker via orthology, IEA based on NOS3 (Hsa)
- nras (neuroblastoma RAS viral (v-ras) oncogene homolog): implicated via orthology, IEA based on Nras (Rno)
- pcna (proliferating cell nuclear antigen): marker via orthology, IEA based on PCNA (Hsa)
- pdhx (pyruvate dehydrogenase complex component X): implicated via orthology, IEA based on PDHX (Hsa)
- ptprb (protein tyrosine phosphatase, receptor type B): implicated via orthology, IEA based on PTPRB (Hsa)
- rb1 (retinoblastoma 1): marker via orthology, IEA based on RB1 (Hsa)
- rhob (ras homolog family member B): implicated via orthology, IEA based on Rhob (Rno)
- slc6a14 (solute carrier family 6 member 14, gene 1): marker via orthology, IEA based on Slc6a14 (Rno)
- slc6a14.2 (solute carrier family 6 member 14, gene 2): marker via orthology, IEA based on Slc6a14 (Rno)
- srebf2 (sterol regulatory element binding transcription factor 2): implicated via orthology, IEA based on SREBF2 (Hsa)
- tp53 (tumor protein p53): marker via orthology, IEA based on TP53 (Hsa) | implicated via orthology, IEA based on Tp53 (Rno); IEA based on TP53 (Hsa)

Further genes annotated to more specific terms (102):
- LOC100496615 (sialic acid-binding lectin)
- kcnn4 (potassium channel, calcium activated intermediate/small conductance subfamily N alpha, member 4)
- mei1 (meiotic double-stranded break formation protein 1)
- lzic (leucine zipper and CTNNBIP1 domain containing)
- mlh1 (mutL homolog 1)
- ddit3 (DNA damage inducible transcript 3)
- dnd1 (DND microRNA-mediated repression inhibitor 1)
- grtp1 (growth hormone regulated TBC protein 1)
- fgfr3 (fibroblast growth factor receptor 3 (achondroplasia, thanatophoric dwarfism))
- ercc1 (excision repair cross-complementation group 1)
- mtor (mechanistic target of rapamycin kinase)
- nob1 (NIN1 (RPN12) binding protein 1 homolog)
- LOC108644478 (NACHT, LRR and PYD domains-containing protein 14)
- mxi1 (MAX interactor 1, dimerization protein)
- taf15 (TATA-box binding protein associated factor 15)
- xrn2 (5'-3' exoribonuclease)
- tert (telomerase reverse transcriptase)
- stat3.2 (signal transducer and activator of transcription 3, gene 2)
- pax3 (paired box 3)
- rac1 (Rac family small GTPase 1)
- kdm3a (lysine (K)-specific demethylase 3A)
- cbl (Cbl proto-oncogene, E3 ubiquitin protein ligase)
- pdgfb (platelet derived growth factor subunit B)
- akap12 (A-kinase anchoring protein 12)
- med12 (mediator complex subunit 12)
- pdgfra (platelet derived growth factor receptor alpha)
- efemp2 (EGF containing fibulin extracellular matrix protein 2)
- ext1 (exostosin glycosyltransferase 1)
- creb1 (cAMP responsive element binding protein 1)
- fgfr2 (fibroblast growth factor receptor 2)
- pgm3 (phosphoglucomutase 3)
- XB5802829 (amphinase-4-like)
- cdc42 (cell division cycle 42)
- foxo3 (forkhead box O3)
- ss18 (synovial sarcoma translocation, chromosome 18)
- ezh2 (enhancer of zeste 2 polycomb repressive complex 2 subunit)
- amhr2 (anti-Mullerian hormone receptor type II)
- msh6 (mutS homolog 6)
- smarcb1 (SWI/SNF related BAF chromatin remodeling complex subunit B1)
- kdrl (kinase insert domain receptor like)
- cga (glycoprotein hormones, alpha polypeptide)
- alpi (alkaline phosphatase, intestinal, gene 1)
- vegfa (vascular endothelial growth factor A)
- alpi.2 (alkaline phosphatase, intestinal, gene 2)
- fgf2 (fibroblast growth factor 2)
- sall4 (spalt-like transcription factor 4)
- stat3 (signal transducer and activator of transcription 3 gene 1)
- LOC100491706 (NACHT, LRR and PYD domains-containing protein 14)
- igf2 (insulin like growth factor 2)
- wnt2b (Wnt family member 2B)
- cdc5l (cell division cycle 5 like)
- pdgfrb (platelet-derived growth factor receptor, beta polypeptide)
- cited2 (Cbp/p300-interacting transactivator, with Glu/Asp rich carboxy-terminal domain, 2)
- dicer1 (dicer 1, ribonuclease III)
- cdkn2b (cyclin-dependent kinase inhibitor 2B)
- bptf (bromodomain PHD finger transcription factor)
- alpl (alkaline phosphatase, liver/bone/kidney)
- fgf8 (fibroblast growth factor 8)
- mthfr (methylenetetrahydrofolate reductase (NAD(P)H))
- cad (carbamoyl-phosphate synthetase 2, aspartate transcarbamylase, and dihydroorotase)
- xilr2 (Ig-like receptor 2)
- bax (BCL2-associated X protein)
- xilr1 (Ig-like receptor 1)
- tnfrsf1a (TNF receptor superfamily member 1A)
- msh2 (mutS homolog 2)
- eftud2 (elongation factor Tu GTP binding domain containing 2)
- pik3ca (phosphatidylinositol-4,5-bisphosphate 3-kinase catalytic subunit alpha)
- brca2 (BRCA2, DNA repair associated)
- col2a1 (collagen, type II, alpha 1)
- foxo1 (forkhead box O1)
- egr1 (early growth response 1)
- nr4a3 (nuclear receptor subfamily 4 group A member 3)
- e2f1 (E2F transcription factor 1)
- kiss1 (kisspeptin)
- tymp (thymidine phosphorylase)
- LOC116408818 (parathyroid hormone 4-like)
- cxcr4 (C-X-C motif chemokine receptor 4)
- slc67a1 (solute carrier family 67 member 1)
- myc (MYC proto-oncogene, bHLH transcription factor)
- il6 (interleukin 6)
- insr (insulin receptor)
- ddr1 (discoidin domain receptor tyrosine kinase 1)
- gstm1 (glutathione S-transferase mu 1)
- smad2 (SMAD family member 2)
- tes (testin LIM domain protein)
- chek2 (checkpoint kinase 2)
- hsd17b10 (hydroxysteroid (17-beta) dehydrogenase 10)
- pax7 (paired box 7)
- nme2 (NME/NM23 nucleoside diphosphate kinase 2)
- gpc3 (glypican 3)
- mmp2 (matrix metallopeptidase 2)
- alb (albumin)
- ewsr1 (EWS RNA binding protein 1)
- ccr2 (chemokine (C-C motif) receptor 2)
- pitx2 (paired like homeodomain 2)
- timp3 (TIMP metallopeptidase inhibitor 3)
- serpinf1 (serpin peptidase inhibitor, clade F (alpha-2 antiplasmin, pigment epithelium derived factor), member 1)
- aspscr1 (alveolar soft part sarcoma chromosome region, candidate 1)
- ppargc1a (PPARG coactivator 1 alpha)
- vegfb (vascular endothelial growth factor B)
- nlrp12 (NACHT, LRR and PYD domains-containing protein 12)
- col1a1 (collagen, type I, alpha 1)

Identifier: DOID:1115
Synonyms: connective and soft tissue neoplasm; sarcomas; tumor of soft tissue and skeleton
Parent terms: is a cell type cancer; is a Connective and Soft Tissue Neoplasms
Child terms with annotated genes: angiosarcoma (8); bone sarcoma (35); malignant fibrous histiocytoma (2); leiomyosarcoma (7); central nervous system sarcoma (1); breast sarcoma (3); germ cell and embryonal cancer (37); fibrosarcoma (7); Ewing sarcoma (3); liposarcoma (2); muscle cancer (14); carcinosarcoma (2); alveolar soft part sarcoma (1); uterine corpus sarcoma (1); endometrial stromal tumor (1); synovial sarcoma (2); epithelioid sarcoma (1); Kaposi's sarcoma (7); myeloid sarcoma (3); undifferentiated sarcoma (2)
